Organism: Homo sapiens
Source: Alliance of Genome Resources disease annotations
Evidence codes: IEP expression pattern

Associated genes (3):
- TNFAIP6 (TNF alpha induced protein 6): marker, IEP PMID:22297496
- IL6 (interleukin 6): marker, IEP PMID:19158563
- CLU (clusterin): marker, IEP PMID:15584350

Further genes annotated to more specific terms (44):
IL1RN, LAMP2, COL1A1, IL17A, CCR5, PDGFRB, MUC16, C3, PITX2, IL10, CCL5, ICAM1, PLA2G2A, IL4R, TLR9, CCL7, PLG, LCK, CCL11, IL13, HLA-DRB1, GSTP1, FAS, MUC1, CFB,
TNC, MUC4, CRP, MMP2, MMP3, IRF1, IFNG, HLA-B, CCL13, ADAM3A, HLA-DQB1, TLR4, TLR2, MUC5AC, CXCL8, MMP9, PTAFR, MUC2, TNF

Disease: conjunctival disease
An eye disease affecting the conjunctiva, which is the mucous membrane surrounding the eye and interior of the eyelids.
Identifier: DOID:4251
Synonyms: conjunctival diseases
Parent terms: is a eye disease
Child terms with annotated genes: ocular pterygium-digital keloid dysplasia syndrome (1); ring dermoid of cornea (1); cicatricial pemphigoid (5); pharyngoconjunctival fever (1); conjunctivochalasis (3); conjunctivitis (36); Conjunctival Neoplasms (1)
